Dicrostonyx torquatus: curated Gene Ontology annotations
Source: UniProt-GOA
Evidence codes: ISS sequence or structural similarity

mitochondrial inner membrane (cellular component, GO:0005743)
- MT-CYB (Cytochrome b): located in, ISS
